# ZNF341 (zinc finger protein 341)

Organism: Homo sapiens
Source: ChEA3 tissue library, adipose
Content: genes co-expressed with the factor in samples of this tissue

Co-expressed genes (300):
ALKBH6, IQCC, SPNS1, TEN1-CDK3, LRRC74BNL, CCDC183, TMEM231, CARD14, SUV39H1, MATN1, ZNF839, OGFOD2, NOL12, PHKG2, SNUPN, SMIM31, NEURL4, KDM8, ZC3H10, TIRAP, TSGA13, SLX4, GPR162, TMEM191C, SLC68A1,
GFOD3P, RAB40B, SLC50A1, CHRNA5, DCST1, TEX14BP, C20orf204, SYNE4, RP11-106M3.2, NRN1L, ZCCHC18, SEMA4G, ZBTB45, RAB3A, MBLAC1, E2F4, FAM182B, SMIM10L2B, RP11-274B21.12, SLC6A17, GPS2, C6orf47, SHISA6, SAPCD1, RUNDC3A,
AP000347.4, ALX3, CYP17A1, TMEM265, SVIL2P, VPS11, RP11-574E24.3, KCNC2, GRIP2, CHFR, AGAP10P, ZNF629, RP11-104G3.2, FAM86FP, RP11-795F19.5, KCP, VMA12, FAM86HP, CTB-167G5.6, RPL23AP53, RP11-574K11.31, FER1L5, RP13-726E6.2, RP11-81A22.5, ZNF785,
TPBGL, RP11-834C11.7, CNIH2, TMEM191B, WASHC2EP, PMM2, ALPP, SYT13, OR2A4, KCNQ2, RP11-505K9.4, NR2E3, RP11-96L14.7, RP11-407P15.1, MAZ, RP11-260N14.1, TRIM31, BRD3OS, ZFP92, RP11-481L19.3, RGS8, NUP210P3, NAA60, MUC22, GPR61,
RPL23AP34, SMURF2P1, RIOX1, RAET1G, RP11-425L10.1, SERTM2, PIGBOS1, SELENON, CAPN3, PYY2, KCNJ10, ACKR5, AC130709.1, TMEM102, CCL27, LMAN1L, ABHD16A, OR7E14P, SULT1A3, STRIP1, FAM161B, WASHC2FP, MGAM2, AC009120.3, UPK1A,
RP11-727A23.1, NKX6-2, SRP54-AS1, PDE4DIPP4, RP4-614O4.11, ACSM5P1, SPDYE18, RP11-17M15.2, LDC1P, CFAP47, TINCR, FIGNL2, CDX1, C10orf143, CH17-270A2.2, KCNK4, CTNNA2, AC005779.2, DDN, CCDC192, RP11-274B21.13, RP11-123K3.4, CATSPERZ, FAM90A12, GAPDHS,
RP11-686G8.1, RP11-43F13.1, RP11-515E23.1, CSPG4P5, LINC00674, RP11-262H14.11, FAM238A, ZC3H12B, RP11-1221G12.2, TDH, RP11-1223D19.1, XKR7, NUPR2, RBM4B, RP11-403P17.5, MISFA, CDIPTOSP, RP3-391O22.3, SCN1A, RP11-885B4.2, MKRN3, LCT, LA16C-60H5.7, SHISAL2A, CTXND1,
RP11-74C1.2, RP1-37E16.12, SORD2P, R3HDM2, PDPK2P, NDP, RP11-23J9.7, PGBD4P3, CEACAM20, RP11-763B22.3, RP11-343C2.9, RP5-1059H15.1, KRTAP5-2, EVX1, SERGEF, EHMT2, RP3-454G6.2, PFN1P3, HCG22, GCSHP3, CLVS2, AC144568.4, LY6D, CALML3, GLUD1P3,
RP11-353N4.5, HNRNPA1P7, EEF1DP2, PTPRVP, RP11-52B19.10, IFITM4P, RP3-465N24.5, ENPP7P4, CTD-2285G11.1, PRPF31, RP11-392E22.5, CPLX3, CD99P1, FAM25A, ANKRD18CP, GLUD1P6, TRIM26BP, RP11-551L14.8, GLUD1P2, SMIM10L2A, RP11-193F5.4, CTXN2, DASS-23B5.1, AC093642.5, RP11-134G8.6,
RP11-55J15.2, ZBTB45P1, RP11-403F21.4, ATE1OSP, CTD-2547E10.6, SPINK7, ST3GAL1P1, ALPI, H3P4, ZCCHC12, RPL23AP87, AC016582.2, RP11-848P1.9, INHCAP, PPP1R2P1, FAM187A, RAB40AL, RP11-84A14.6, FAM3D, RP11-343C2.7, RP11-404P21.9, UGT2B17, RP11-508N22.9, RP11-507M3.1, RFPL1,
RP13-210D15.4, AC007272.3, OR52H2P, SPTLC1P1, ZNRF2P2, SMIM2, C3orf85, DEFB109B, PARGP1, MIPEPP3, ARSLP1, RP11-23J9.6, AC108938.5, RP11-303G3.6, CYP4A26P, RP11-145E5.5, RP11-392E22.9, RP11-1223D19.2, RP11-330M2.4, AC007389.1, CTD-2666L21.1, XX-FW81066F1.2, RP11-613H2.1, FAM25BP, RP11-756A22.7,
RP11-403I13.9, OVCA2, SLX1A, AC000095.12, LGALS9DP, SLC39A12, FRRS1L, PYY, DUXAP8, RPSAP41, TCP10L, RPS21P4, RP11-402G3.5, CHRM1, POLDIP2, ENPP7P1, CTC-295J13.3, PDPK1, MRPL35P3, CEP164P1, RP11-157L3.6, ZNF705A, RP11-27I1.4, ZSWIM8, AC005154.7
